# MP:0001322 abnormal iris morphology

Organism: Mus musculus
Source: Enrichr library MGI Mammalian Phenotype 2017
Set type: genes associated with a phenotype

Genes (38):
Agap1 Atf4 Bcar3 Bmp4 Col18a1 Col4a1 Cpap Cryge Cyb561 Dsg1a Foxc1 Foxc2 Foxe3 Gas1 Gja1 Gpnmb Grb7 Grip1 Itpr1 Kat14 Lmx1b Ltbp2 Lyst Mitf Nrg1
Ntn4 Otx1 Otx2 Pax6 Ppp1r13l Pxdn Rnf20 Sirt1 Slc20a2 Spns2 Tdrd7 Tfap2a Tyrp1
